Organism: Homo sapiens
Source: Harmonizome dataset Allen Brain Atlas Adult Human Brain Tissue Gene Expression Profiles
Set type: tissue
Association: gene-tissue associations by differential expression of gene across tissues
Measurement: gene expression by microarray

High expression (195):
S100A9, SEMA4A, PLN, SLC25A18, ACTA2, DZIP1, GSTM5, SLC35E2B, EIF4A1P4, TIMM10, TSR2, KANSL1-AS1, KLK5, ENDOU, TSPOAP1, BHMT, ALDH1L1, FTH1, PRODH, UBE2M, MGP, FGL1, OAF, LMTK2, LRRC2,
NUFIP1, TAGLN, IFT25, SAT1, TOLLIP, RAC1, FREM2, STOX1, CLDN10, MED29, ENSAP3, TFPT, DNLZ, RLBP1, ACTG2, ETF1, KLF15, FRG1BP, POLR2J4, GPT2, SLC39A4, IMPA2, ADD3, AZIN1, WNT16,
ATOH8, LOC644563, SNRPCP2, DCTN6, IZUMO4, SH3GL3, ACP1, PPM1F, SNRNP27, SEC63, MAPK3, RNASEH2B, ASH2L, EDARADD, MYH11, SLCO1C1, AGAP1, UBE2MP1, SCARA5, FREM3, ADGRV1, DYDC2, SPTY2D1, LIPH, RB1CC1,
GTF3C6, ZSWIM7, RBSN, ISY1, NPPA, NCOR1P1, COQ4, TMEM250, PHACTR3, ITIH3, RAPGEF4, NSDHL, TRIM14, GPATCH4, S100A8, LOC644172, KLC1, HMG20A, PSMC6, RXRA, VTI1B, TMED1, ARL6IP4, EXD1, RAB34,
POLR3GL, PID1, SOX6, TUBAP2, MSL3B, LOC653513, ACTG1, BCR, LOC100128775, RGL1, ARL9, ERI3, AOC3, PHPT1, UFC1, CORO1A, SNTA1, SP8, LOXL3, TGFB3, ANKDD1A, ARPC3P3, OCA2, ERLEC1P1, MAP2K1,
MEA1, UBAP2, FEZ2, RAD1, FTL, FLNA, FAM107A, CHMP4A, TNNT1, SGSM2, NR2E1, LOC100129291, SMARCA4, PRPS1, IDH2, HTR3B, SELENBP1, CALHM2, PRPH2, ADAMTS3, HMGB3P30, MAGEC3, ALPL, MRPL24, ACBD7,
ZNF622, NECAB2, SYTL2, RPS14, C1QL2, PRAP1, RIDA, APOBEC3F, IL1B, ARL4A, GPR160, RAPGEF3, SNAPC5, NIPSNAP1, SLC25A26, FTH1P20, C22orf39, PWP2, ARMC10, PAMR1, AHR, WNT7B, PSMB5, MMD2, VIM,
ENO1, MTCH1, SLC39A12, INPPL1, SIRAL1, THRA, SPINK9, SH2B3, LOC284825, RPL31P11, PKD2L1, SERINC1, TNS3, LINC02716, ELFN2, CLU, CGREF1, SPATC1L, PARVA, NPHS1

Low expression (642):
C6orf47 IZUMO1R PSMG2 ALG10 NOP9 MARVELD2 ALG11 ACTL9 TRMT10A KRTAP12-1 OR1I1 MSL2 PLAUR GALNT12 MTERF3 RNU12-2P TMEM184A NDUFS7 LEPROTL1 WDR75 TAF11 RNPS1P1 METTL18 GINS4 TPP2
SMG1P5 MTRR MAGEA10 GJA9 ANKMY1 CCNB2 N4BP1 CALML5 LOC100134173 SSX5 SANBR CCDC142 QSOX1 FOXA3 ZSWIM8 LCN8 P3H1 DTX2 PKMYT1 GSTA3 LINC00312 SHH TMX1 MOGAT3 NKX2-6
HRCT1 GAL3ST3 WNT3A C1orf210 GTPBP10 CGAS TACC3 ZNF586 ZDHHC8 MMP25 EPPK1 ADAM15 C4BPA OR4X2 PIGW FLJ33534 LINC00997 ZMYM4 GART CYP4B1 LOC284412 TRIM74 RNF216P1 FBH1 LINC00467
MYBL2 HAPSTR1 UGT2B15 CASP9 SRSF1 TMCO2 CRIPAK XPNPEP2 NFKBIZ USP38 SERPINB9 F2RL3 CFAP46 C4BPB PGK2 PLAC4 GCFC2 TGM7 MRPL52 ATP6V0A2 CBLN3 CCDC61 EID3 ALG2 GAS6
VRTN THADA TYR OOEP METAP1D ABCC1 EHMT1 LIAS OR6N2 ABCA4 RPP38-DT PMS2P5 OR1E2 NFKB2 ATP1A1-AS1 JARID2 LAMA5 ZNF44 FAM234A BKGD ST6GALNAC2 CLEC11A HSF1 ANGPTL7 ZCCHC8
CLEC12A SNHG7 GFI1B PARP10 SNX31 ZNF75A MIR1-1HG ZNF230 LDLRAD2 ADAMTS2 MLPH MARS2 F5 LINC00471 KRTAP5-11 XKR8 GALNT3 OR4P4 PHKA2 RRP1B KLHL11 MINPP1 SEPTIN14 P2RY8 LINC02076
CCDC78 CYB561D1 KIFC1 UBE4B BBS9 ELMO3 SHQ1 PUDP SFT2D3 RFX7 LRRC49 VSTM5 TMPRSS15 MAP2K7 CDA NSUN4 OPN1MW FEN1 OR8U9 C5orf46 FCAMR HNRNPL PYROXD1 PTF1A RANBP3
LRRC17 NUCB1 FOXE3 BCL6B NIBAN3 LINC00663 ZIC3 CPXM2 LOC644083 DNAAF8 ZNF699 LENG8 HLA-DRB5 RECQL5 DAZAP2 FGF4 RGPD8 ETV3 B4GALNT2 FAAP24 TM9SF1 ECD CYP2A13 ARK2N PABPC4L
ZNF837 ITPRIPL1 SENP8 TSPAN19 DHX34 ACSM2B CS ZNF30 FFAR3 CIMIP7 SNHG1 ABHD11 FN3K OR1S1 FBXL9P OLIG3 ICAM4 UGT2A1 MC3R MRPL42 PSMB4 EPS8L2 YTHDF1 CTDP1 COL6A6
LHX9 SKA3 LRRFIP2 ACTRT2 FAM180A OR11H12 POLE GSC2 SLC22A11 PAFAH1B2 NPC1L1 PYM1 C1orf174 PMFBP1 SLC19A2 FNTB LGALS4 CRHR2 ABCA7 LINC01249 PRSS45P XRCC3 SEC61A2 WAS XKRX
DBR1 MIR3667HG OR2M7 TBCEL DDX6 SPRTN PRND BCAT2 SASS6 OR51G2 SHPK CALCB FRG2C PDZK1 TJP3 DOK3 RIPK1 IL15RA NUDT13 FIBCD1 APOL5 PLEKHA8P1 IFNLR1 HOXB9 CBLC
CELA1 VCF1 ZNF333 PRDM13 MXRA5 CYP4A11 ALDH3B2 CCDC126 SEBOX SEMG1 C16orf90 SLC35F5 TICAM2 ZNF341 GDAP2 GML LINC02078 GBGT1 MRRF ABCC6 SERPINB10 HSPA1L MC1R LOC644422 PCSK7
LRPPRC KANK4 CD274 ZNF383 GDF2 RCC2 HOXC12 AMDHD1 EFNA2 TCTN2 CDKAL1 TAS2R30 C6orf132 PSKH2 TXLNA PIAS2 MYO1A RIPK4 OR2Y1 TEAD4 TMEM72 PROCA1 TRPV5 CWC15 VWA5B1
OR11H4 PRR23A POMC PDXDC1 HOXA3 RHBDD3 LRIT1 LOC90246 ZNF271P PRSS57 LOC401176 LY6G5C ZNF490 HYAL1 SRD5A2 ERMP1 PIK3C3 TMPPE PMS1 INTS4P1 RTP2 ZNF510 RBMY1A1 WDR70 MTMR8
BARX2 TCF15 FOXE1 SYT15 AFAP1L1 SIGLEC5 FLJ23867 SLC25A16 SLC22A15 RAD51 C1QBP WHRN TRIP11 OR7A10 SAAL1 OTOP3 ZCCHC3 SDC1 NDUFAF7 SOX15 SIKE1 GDF5 POU5F2 HSBP1L1 CHRNA1
NPSA LYZL6 PAX7 ZNF33B ZNF264 KRT34 DSCC1 PLSCR5 ATAD1 OR14A16 USP33 CSF1 OASL BMP1 TAP2 PRMT6 PSG7 ANKRD53 LOC284009 FUT7 PPP1R15B PRR35 C20orf204 TSLIG2 PADI4
CA3 ASB10 GFM1 ELOA3P PTPRCAP MCM3AP-AS1 BRF1 STARD7-AS1 CELA2A DNAH3 SEPTIN6 FMO1 OR52W1 LYG1 ASIP SOAT2 SERPINE1 ZNF574 CMKLR2 MBOAT1 CLDN14 DCAF17 MRPL50 USH1G SLC12A1
SLC13A2 ZNF252P-AS1 ACP7 FRMD8 NMD3 IGF1R ITGB1BP2 PHOX2A TGFA GAL3ST2 FAM25C PPP1R27 FOXC2 REEP4 CSMD2 ZNF555 EYA3 RD3 TRIM16 FPGT MFSD8 EXOSC6 MIER3 LCE3B C2orf66
ZSWIM4 NPY6RP MEGF6 GNLY TP53RK TDH LINC01548 CPB1 LURAP1 ABHD17B ACSL1 HAPLN2 BTNL10P PITX3 BCL10 AP4E1 TOP3B MYO1H TMEM252 CDHR5 CDIN1 OR7E91P HCN4 NPVF ZCCHC10
WDR55 TAS2R13 OR4D6 PRKAA1 SHISA6 MMP11 KLHDC7A GBA3 SLC10A3 MIP VHRT OR4K1 KIAA0586 NCR1 ASTE1 TUBE1 ONECUT3 TAS2R31 FITM1 CWF19L1 TRPM7 ANO10 TRABD BIN3-IT1 ZSCAN23
CLIP4 FAM157A LOC100129434 C1GALT1C1 TMEM267 ZNF474 ZNF367 LINC00029 ZNF114 ADGRE2 SAC3D1 SAA2 SYT2 TES AP1G1 POLR1B CIMAP2 FYTTD1 NRG1 ZNF286A LOC100272217 GON7 SEPSECS MBD3L3 LOC643085
TCF7 XYLT2 MTNR1A LOC646870 SNX20 ZAP70 CIPC PROSER2 GPR157 ITIH6 CXCL6 OCLM RBM38 LEMD2 MYL11 TADA1 GPR35 NLRC3 IFNA1 LOC100131582 TTC39B RUNX3 FBXW10B CNKSR1 RPGR
ZNF558 UTF1 FCMR LINC00115 SLC35D1 IZUMO2 ZNF225 GLB1L2 LINC00847 RPEL1 ZNF100 CSTF2T NUTM2E RAG1 PABPN1L SEC31A SLC39A9 ATP2A3 CD48 ESYT2 OR8H3 COL4A4 SUGT1 FGFBP2 KCNV2
TSPAN32 ZNF860 OR10C1 LMNTD2 KCNK15 IREB2 PCYOX1L CCNJ PAK2 DBX1 CUBN ST14 TNKS CARD11 UCN3 RPL3L C9orf72 PBDC1 CRYBG1 KIR3DL3 TAS2R41 RIOX1 PIM3 TTC21B MIOX
VESTAR SLC17A9 SLC39A5 SMG1P7 THAP10 ANKRD23 INS DEUP1 DDX59 TMEM61 SF3B4 OGDH TRIM8 SPATA31G1 SLC5A5 N4BP3 CACTIN STRN PPP1R35 KPLCE MRPL47 PLA2R1 TJAP1 RNLS NALCN
DUXA SPNS2 SRSF5 MIXL1 MYADML ALX1 SCP2D1-AS1 CEP135 NHLH2 RELA ATP4B NUTM2D LAMC2 CLEC18B MPZL3 CRYBG2 SPDL1

Gene set: temporal pole, left, inferior aspect
